Relations of Homo sapiens ACSF2 in curated interaction databases, through Pathway Commons

ACSF2 interacts with ACAA2 (BioGRID) [PMID 33961781]; ACSM5 (IntAct/BioGRID) [PMID 28514442, 33961781]; ACTB (BioGRID) [PMID 31536960]; AGTRAP (IntAct/BioGRID) [PMID 25416956, 31515488]; AK4 (BioGRID) [PMID 33961781]; AMACR (BioGRID) [PMID 33961781]; ANXA5 (BioGRID) [PMID 31536960]; APEX1 (BioGRID) [PMID 28986522]; APOA5 (IntAct/BioGRID) [PMID 32296183]; APOC1 (IntAct/BioGRID) [PMID 32296183]; AQP3 (BioGRID) [PMID 33961781]; ARHGEF26 (BioGRID) [PMID 33961781]; ARL13B (IntAct/BioGRID) [PMID 32296183]; ARL6IP1 (IntAct/BioGRID) [PMID 21516116, 25416956, 31515488, 32296183]; ARPC1B (BioGRID) [PMID 35831314]; ARPC5 (BioGRID) [PMID 35831314]; BPNT1 (IntAct/BioGRID) [PMID 28514442]; BSG (BioGRID) [PMID 33961781]; C10orf67 (IntAct/BioGRID) [PMID 32296183]; CCS (BioGRID) [PMID 31536960]; CLEC10A (IntAct/BioGRID) [PMID 32296183]; CMTM5 (IntAct/BioGRID) [PMID 21516116, 25416956, 31515488, 32296183]; COMMD5 (BioGRID) [PMID 33961781]; COQ9 (IntAct/BioGRID) [PMID 32296183]; CREB3 (IntAct/BioGRID) [PMID 21516116, 31515488].
ACSF2 interacts with DGAT2L6 (IntAct/BioGRID) [PMID 32296183]; DHRS2 (BioGRID) [PMID 33961781]; DOCK10 (BioGRID) [PMID 31536960]; F12 (BioGRID) [PMID 33961781]; FAHD1 (BioGRID) [PMID 33961781]; FAM174A (BioGRID) [PMID 33961781]; FDX2 (BioGRID) [PMID 31536960]; GCAT (BioGRID) [PMID 33961781]; GCSH (BioGRID) [PMID 31536960]; GML (BioGRID) [PMID 33961781]; GMPS (BioGRID) [PMID 31536960]; GNB2 (IntAct/BioGRID) [PMID 28514442]; GPR152 (IntAct/BioGRID) [PMID 32296183]; GPR45 (BioGRID) [PMID 33961781]; GSTO1 (BioGRID) [PMID 31536960]; GZMH (BioGRID) [PMID 33961781]; H1-5 (IntAct/BioGRID) [PMID 30021884]; HSPD1 (IntAct/BioGRID) [PMID 28514442]; LDHAL6B (BioGRID) [PMID 33961781]; MAIP1 (BioGRID) [PMID 27499296]; MICOS13 (IntAct/BioGRID) [PMID 32296183]; MRM2 (BioGRID) [PMID 33961781]; MRPL12 (IntAct/BioGRID) [PMID 28514442, 33961781]; MRPL21 (BioGRID) [PMID 33961781]; MRPL23 (BioGRID) [PMID 33961781].
ACSF2 interacts with MRPS24 (BioGRID) [PMID 33961781]; MTG2 (BioGRID) [PMID 33961781]; NAA38 (BioGRID) [PMID 33961781]; NAXE (BioGRID) [PMID 31536960]; NDUFAB1 (BioGRID) [PMID 31536960]; NDUFS7 (BioGRID) [PMID 33961781]; NIPSNAP3A (BioGRID) [PMID 33961781]; NIPSNAP3B (BioGRID) [PMID 33961781]; NIT1 (IntAct/BioGRID) [PMID 28514442]; NUDT16 (BioGRID) [PMID 33961781]; PCCB (BioGRID) [PMID 33961781]; PCK2 (BioGRID) [PMID 31536960]; PITRM1 (BioGRID) [PMID 31536960]; PMPCB (BioGRID) [PMID 31536960]; POGLUT3 (BioGRID) [PMID 31536960]; PPA2 (IntAct/BioGRID) [PMID 26186194, 28514442]; PPTC7 (BioGRID) [PMID 33961781]; PRKN (BioGRID) [PMID 35509820]; PRTN3 (BioGRID) [PMID 33961781]; RAMP3 (BioGRID) [PMID 33961781]; RASL10B (BioGRID) [PMID 33961781]; RDH10 (IntAct/BioGRID) [PMID 32296183]; RHBDD2 (IntAct/BioGRID) [PMID 32296183]; RIGI (BioGRID) [PMID 32513696]; SENP2 (IntAct/BioGRID) [PMID 32296183].
ACSF2 interacts with SH3GLB1 (IntAct) [PMID 32814053]; SIGLEC12 (IntAct/BioGRID) [PMID 32296183]; SIRT4 (IntAct) [PMID 25525879]; SLC25A10 (BioGRID) [PMID 33961781]; SLC6A20 (BioGRID) [PMID 33961781]; SUCLG1 (BioGRID) [PMID 31536960]; SUCLG2 (BioGRID) [PMID 31536960]; SYNGR3 (IntAct/BioGRID) [PMID 32296183]; TAFAZZIN (BioGRID) [PMID 33961781]; TPI1 (BioGRID) [PMID 31536960]; TRIM43 (BioGRID) [PMID 33961781]; TRIM67 (BioGRID) [PMID 36215168]; TRMU (BioGRID) [PMID 33961781]; TSFM (BioGRID) [PMID 31536960]; UQCRFS1 (BioGRID) [PMID 33961781]; USP40 (BioGRID) [PMID 35605301]; WDR44 (IntAct/BioGRID) [PMID 28514442]; YARS2 (BioGRID) [PMID 33961781]; ZRANB1 (BioGRID) [PMID 35944360].